Set: Keratohyalin granule
Species: Homo sapiens
Database: Enrichr library Jensen COMPARTMENTS
Set type: proteins located in a subcellular compartment
Resource: http://compartments.jensenlab.org/

Genes (58):
- ABCA12 (ATP binding cassette subfamily A member 12)
- ALOX12B (arachidonate 12-lipoxygenase, 12R type)
- ALOXE3 (arachidonate epidermal lipoxygenase 3)
- CALML5 (calmodulin like 5)
- CASP14 (caspase 14)
- CLEC2A (C-type lectin domain family 2 member A)
- CSTA (cystatin A)
- CYP4F2 (cytochrome P450 family 4 subfamily F member 2)
- CYP4F22 (cytochrome P450 family 4 subfamily F member 22)
- DMKN (dermokine)
- EDC4 (enhancer of mRNA decapping 4)
- ELOVL3 (ELOVL fatty acid elongase 3)
- FGF7 (fibroblast growth factor 7)
- FLG (filaggrin)
- FLG2 (filaggrin 2)
- FOXN1 (forkhead box N1)
- HRNR (hornerin)
- IL1A (interleukin 1 alpha)
- IL6R (interleukin 6 receptor)
- ITGB4 (integrin subunit beta 4)
- IVL (involucrin)
- KITLG (KIT ligand)
- KRT1 (keratin 1)
- KRT10 (keratin 10)
- KRT15 (keratin 15)
- KRT16 (keratin 16)
- KRT4 (keratin 4)
- KRT6A (keratin 6A)
- KRT6B (keratin 6B)
- KRT80 (keratin 80)
- KRT9 (keratin 9)
- KRTAP1-3 (keratin associated protein 1-3)
- LONP1 (lon peptidase 1, mitochondrial)
- LORICRIN (loricrin cornified envelope precursor protein)
- MS4A2 (membrane spanning 4-domains A2)
- MTRNR2L5 (MT-RNR2 like 5 (pseudogene))
- NIPAL4 (NIPA like domain containing 4)
- NR1H4 (nuclear receptor subfamily 1 group H member 4)
- PSIP1 (PC4 and SRSF1 interacting protein 1)
- PTCRA (pre T cell antigen receptor alpha)
- PVR (PVR cell adhesion molecule)
- RHNO1 (RAD9-HUS1-RAD1 interacting nuclear orphan 1)
- RND3 (Rho family GTPase 3)
- SAT1 (spermidine/spermine N1-acetyltransferase 1)
- SFN (stratifin)
- SNRNP27 (small nuclear ribonucleoprotein U4/U6.U5 subunit 27)
- STAU1 (staufen double-stranded RNA binding protein 1)
- STS (steroid sulfatase)
- TCHH (trichohyalin)
- TCOF1 (treacle ribosome biogenesis factor 1)
- TGM1 (transglutaminase 1)
- TGM3 (transglutaminase 3)
- TINCR (TINCR ubiquitin domain containing)
- TP63 (tumor protein p63)
- TYRO3 (TYRO3 protein tyrosine kinase)
- UPF1 (UPF1 RNA helicase and ATPase)
- UPF2 (UPF2 regulator of nonsense mediated mRNA decay)
- ZNF750 (zinc finger protein 750)
